Organism: Mus musculus
Source: miEAA, GO Annotations indirect mature

microRNAs (3):
mmu-miR-155-5p, mmu-miR-17-5p, mmu-miR-20a-5p

microRNA set: metanephric glomerulus vasculature development (GO:0072239)
